angiotensin type II receptor activity
Bos taurus, Gene Ontology annotations

An angiotensin receptor activity that acts via Gi protein coupling and cGMP (NO) generation, and may also act via additional signaling mechanisms.

Identifier: GO:0004945
Parent terms: is a angiotensin receptor activity
Aspect: molecular function
Evidence codes: IBA biological aspect of ancestor; IEA electronic annotation

Genes annotated directly (2):
- AGTR1 (angiotensin II receptor type 1): enables, IEA
- AGTR2 (angiotensin II receptor type 2): enables, IEA; IBA
